ZNF843 (zinc finger protein 843)
Homo sapiens, ChEA3 tissue library, hematopoietic

Content: genes co-expressed with the factor in samples of this tissue

Co-expressed genes (300):
GGT6, PDE4C, TCF23, SSTR2, MOGAT3, NPFFR1, CA5A, HAMP, PLPP2, SLC28A2, CA6, TSPAN10, DACT3, PLA2G4C, CHST6, DRAXIN, MYO15A, USHBP1, RIMS2, AC073065.3, ADAM29, HAP1, SLC51A, YWHAQP5, GLB1L3,
SH2D3A, ZNF713, ZBTB8B, PIGR, MYH7B, MOBP, STMND1, HMGB1P39, SLC29A4, TSLIG3C, TACC2, DENND2A, FITM2, KIR3DX1, FLT3LG, SYNPO2L, PRR27, RERG, P2RX5-TAX1BP3, CCDC27, TLCD2, FER1L4, SLC1A6, PRSS27, PRKN,
ZNF382, SVOP, KCTD19, CFAP74, ZNF793, SCN3B, AC016712.1, CYP4F8, ARHGEF4, TMEM130, ATP6V0D2, RPLP0P2, ZNF483, C3orf70, VSTM4, RNF207, KSR2, SAMD5, LGI1, DNAL1, SULT2A1, C2orf92, ADAMTS4, SCIN, TYRO3,
SRGAP3, PGBD5, MAS1, RBM22P2, ZNF969P, MRPS17P1, DENND2C, PCDHB1, GHR, CCDC40, SLC7A14, FBXO48, SLC16A10, TFAP4, GTF2IRD2, IQANK1, FUT2, FFAR2, RP11-286N22.8, CPT1C, KCNK3, WNT9B, RP11-382D8.5, FBLIM1, SPIRE2,
FBXO27, CTRC, ZNF716, MARVELD3, MDS2, RGS9, SLC1A2, WTIP, CYP2B7P, CFAP221, SCRG1, CTC-543D15.1, ZNF774, CATSPERG, Z97634.3, RP11-15G8.1, PRELP, C5AR2, RP11-617J18.1, RFTN2, LRRC74B, DSG3, MGAT4C, IYD, ITIH5,
KCNH6, ABCB5, POPDC1, EML1, ACBD7, PCDHA9, ZNF283, RP1-34L19.1, NPHP1, SLC30A2, DNAH7, INGX, SYP, FLJ42102, OPRD1, HES2, LINC03042, ZFP14, STRA6, FRMPD1, TNNT2, ONECUT3, ARPIN, CYP3A43, AC110926.4,
BMPR1A, TINAGL1, PROSER3, GTF2IRD1, CCR4, MPLKIP, EFCAB12, TRPV3, BCAS4, RP11-58E21.1, INKA2, SLC25A16, LRRC36, TRIM73, ZDHHC8BP, ACOXL, FFAR4, KLC3, AS3MT, WDR31, CHST5, OPA3, ANKS4B, SLC60A2, CAMK2B,
CTD-2192J16.15, LASP1NB, SLC19A4P, DMWD, TERB1, ADGRG2, DISP2, RP5-961K14.2, CCDC38, PRR19, STPG1, MANSC1, ATCAY, HCAR1, TMEM52B, PKD1L2, A1BG, TTLL9, ZNF554, ZNF19, KCNJ5, SLC47A1, ZNF527, RPL21P135, NANOG,
RILPL1, RBFOX3, AP4S1, ST8SIA1, SLC24A2, PCDHA5, NR1I3, RP1-296G17.3, LEP, RP11-809N15.3, GREB1, CATSPERB, SLC14A2, LIPG, ASB18, GPR83, MOCS3, RP11-354K4.1, HERC2P8, SIM2, SLC52A1, UGT8, LRMDA, KLB, PTK6,
CHDH, CPAMD8, CIBAR1P2, ZBTB8A, CLCN2, CDKL5, HSPA4L, DNAJC22, AL049794.1, FBXW10, TTC16, AC092933.4, COLEC12, CELA2A, PSPN, MAPT, RPS3AP5, DDX25, AC079250.1, ADGRF1, OTUD6A, CHRNB4, SHISAL2A, MCF2L2, ZNF385C,
RP11-231P20.2, HERC2P5, COL27A1, PPP1R13L, CA14, MLXIPL, RPS3AP26, SEC14L6, KB-1980E6.2, FARP1, LCTL, RP13-130D24.1, ZNF114, SLC25A42, ZNF556, MTND4P30, DMC1, RAB36, RP11-347C12.3, RP11-229P13.2, SOX13, LRRC74BNL, KIF6, MTFMT, RP13-198D9.4,
RP11-597G23.1, SLITRK2, FAM3A, LYPD5, AGBL4, CYP2B6, IL12RB1, ZNF674, GALR1, PCDHA10, CCDC198, AL354828.1, DNAJC5B, AC005281.1, PLXNA3, LRRC56, PLXDC1, KCNE4, FAM227A, MIR9-1HG, BNIP3P37, GJC1, OR51E2, EEF1A1P19, UQCRHL
